Organism: Mus musculus
Source: miEAA, miRWalk GO mature

microRNAs (8):
mmu-miR-136-5p mmu-miR-149-5p mmu-miR-26a-5p mmu-miR-297a-5p mmu-miR-301b-3p mmu-miR-324-3p mmu-miR-7b-5p mmu-miR-9-5p

microRNA set: GO0010506 regulation of autophagy
